Sleep paralysis
Homo sapiens, Human Phenotype Ontology gene annotations

Inability to move trunk and limbs and inability to speak during transition into or out of sleep; awareness is preserved and recall is present.

Identifier: HP:0025233
Parent terms: is a Sleep-wake transition abnormality; is a REM parasomnia

Genes with this phenotype in their diseases (10):
- HLA-DRB1 (major histocompatibility complex, class II, DR beta 1): Narcolepsy type 1 (ORPHA:2073, occasional)
- TNFSF4 (TNF superfamily member 4): Narcolepsy type 1 (ORPHA:2073, occasional)
- TRANK1 (tetratricopeptide repeat and ankyrin repeat containing 1): Kleine-Levin syndrome (ORPHA:33543, occasional)
- P2RY11 (purinergic receptor P2Y11): Narcolepsy type 1 (ORPHA:2073, occasional)
- DNMT1 (DNA methyltransferase 1): autosomal dominant cerebellar ataxia, deafness and narcolepsy (OMIM:604121, 1/4)
- ZNF365 (zinc finger protein 365): Narcolepsy type 1 (ORPHA:2073, occasional)
- CTSH (cathepsin H): Narcolepsy type 1 (ORPHA:2073, occasional)
- HCRT (hypocretin neuropeptide precursor): narcolepsy 1 (OMIM:161400, 31/40); Narcolepsy type 1 (ORPHA:2073, occasional)
- HLA-DQB1 (major histocompatibility complex, class II, DQ beta 1): Narcolepsy type 1 (ORPHA:2073, occasional)
- MOG (myelin oligodendrocyte glycoprotein): narcolepsy 7 (OMIM:614250, 3/6); Narcolepsy type 1 (ORPHA:2073, occasional)
